Organism: Homo sapiens
Source: Gene Ontology annotations
Aspect: biological process
Evidence codes: TAS traceable author statement

Genes annotated directly (1):
- DPEP1 (dipeptidase 1): involved in, TAS PMID:12144777

GO term: lactam catabolic process
The chemical reactions and pathways resulting in the breakdown of lactams, any cyclic amides of amino carboxylic acids, having a 1-azacycloalkan-2-one structure, or analogues having unsaturation or heteroatoms replacing one or more carbon atoms of the ring.
Identifier: GO:0072340
Synonyms: cellular lactam breakdown; cellular lactam catabolic process; cellular lactam catabolism; cellular lactam degradation
Parent terms: is a catabolic process; is a lactam metabolic process
